Organism: Aspergillus nidulans FGSC A4
Source: Gene Ontology annotations
Aspect: biological process
Evidence codes: IBA biological aspect of ancestor; IEA electronic annotation

Genes annotated directly (1):
- ANIA_01508 (HVSL domain-containing protein): involved in, IBA; IEA

GO term: U6 snRNA 3'-end processing
Any process involved in forming the mature 3' end of a U6 snRNA molecule.
Identifier: GO:0034477
Synonyms: U6 snRNA 3' end processing
Parent terms: is a snRNA 3'-end processing
